Organism: Homo sapiens
Source: Harmonizome dataset GAD Gene-Disease Associations
Set type: disease
Association: gene-disease associations curated from genetic association studies
Measurement: genetic association by data aggregation from genome-wide association and other genetic association studies

Genes (18):
MTHFR, SPANXD, SPANXA2, STYX, LIPE, TBPL1, SPANXB1, SPANXC, CFTR, SPANXA1, USP26, SBF1, LIMK2, FUS, BCL2L2, PDE3A, PPP1CC, HMGB2

Set: azoospermia; infertility, male; oligospermia
disease cluster belonging to disease group reproduction (Genetic Association Database)
